Relations of Homo sapiens U2AF2 in MSigDB transcription factor motif sets, through Pathway Commons

U2AF2 has its expression controlled by ARNT; ELK1; ETS1; ETV7; GABPA; GABPB2; MAX; MTF1; MYC; MYCN; NRF1; SREBF1; VSX1; YY1.